Organism: Homo sapiens
Source: Harmonizome dataset TISSUES Text-mining Tissue Protein Expression Evidence Scores
Set type: tissue
Association: protein-tissue associations from automated text-mining of biomedical literature
Measurement: association by text-mining

Genes (158):
FLNA, TIMP1, DNAH1, DBH, MMP2, MRC2, TGFB1, MCC, HSBP1, CCN2, C8B, TH, ROCK2, COL1A2, MT2A, PCBP2, SMAD2, WDHD1, MMP13, MAP3K13, DDR2, SMAD7, VLDLR, CASP3, SLC39A8,
SMURF2, GOT1, BAX, ENPP3, UBA1, ENTPD3, GOT2, OAS1, SLC25A16, ACTN1, OPRM1, ACTN2, AKT1, EIF2AK4, HLCS, CYGB, METAP2, ARHGAP18, COL1A1, SEPTIN4, PPIB, STARD13, MIR21, UTS2R, MMP1,
ANXA5, BSG, GLRX, CAV1, FLNB, ALB, PDGFRB, TNFSF10, LDLR, ACVRL1, BCL2, KRT4, TRPM7, COL3A1, PEX16, TP53, TIMP2, RBP1, PCSK7, MMP9, CFLAR, PKD2, ARHGDIA, TLR4, TAC1,
ACTN4, EIF3A, ASGR2, PCNA, FLNC, MYL12A, RPS6KB1, ROCK1P1, ASGR1, EEA1, SERPINA5, SMAD3, MCRIP2, FN1, SDC1, CCR1, HSP90AA1, ENPP2, RBP4, RAP2B, RAB1B, SAR1A, ARF3, CCR2, XIAP,
TNFRSF10B, NBPF10, IRF7, UTS2, SDC2, PEBP1, PLG, ROCK1, RIGI, DES, TRPV4, CD44, SOS1, MX1, CASP9, ID1, EIF2S1, SERPINA4, COX5A, GLUL, TXN, ITGA5, PCSK9, CASP8, IL15,
PARP1, ODC1, MCAM, TPM1, FOS, GSN, CCL2, SMAD4, NFE2L2, NT5E, PRKDC, MGAM, PPARG, FCGR1A, TYMS, VCAN, ADCY2, RETN, TLR3, CCND1, PNMT, PTHLH, NPHS1, THY1, LAMP1,
CCNB1, C3, PSEN1, NGFR, EIF2AK3, CTSS, DNMT3B, ZHX2

Gene list: hepatic stellate cell line
